# 3',5'-cyclic-GMP phosphodiesterase activity

Organism: Macaca mulatta
Source: Gene Ontology annotations
Aspect: molecular function
Evidence codes: IBA biological aspect of ancestor; IEA electronic annotation; ISS sequence or structural similarity

Catalysis of the reaction: 3',5'-cyclic GMP + H2O = GMP + H+.

Genes annotated directly (3):
- PDE6A (phosphodiesterase 6A): enables, IBA; IEA | contributes to, IEA
- PDE2A3: enables, IEA; ISS
- PDE6B (phosphodiesterase 6B): enables, IBA; IEA | contributes to, IEA

Genes annotated directly: enables, IEA; IBA (4):
- PDE10A (phosphodiesterase 10A)
- PDE3B (phosphodiesterase 3B)
- PDE5A (phosphodiesterase 5A)
- PDE9A (phosphodiesterase 9A)

Genes annotated directly: enables, IEA (6):
ARAP1, PDE1A, PDE1B, PDE1C, PDE2A, PDE6H

Genes annotated directly: enables, IBA (7):
AGGF1, PDE4A, PDE4B, PDE4C, PDE4D, PDE7A, PDE7B

Genes annotated directly: enables, IBA; IEA (4):
PDE3A, PDE11A, PDE6C, PDE8A

Identifier: GO:0047555
Synonyms: 3',5' cyclic-GMP phosphodiesterase activity; cGMP phosphodiesterase activity; cGMP-specific phosphodiesterase activity; cyclic GMP phosphodiesterase activity; guanosine cyclic 3',5'-phosphate phosphodiesterase activity
Parent terms: is a 3',5'-cyclic-nucleotide phosphodiesterase activity
Child terms with annotated genes: calmodulin-activated dual specificity 3',5'-cyclic-GMP, 3',5'-cyclic-AMP phosphodiesterase activity (3); calmodulin-activated 3',5'-cyclic-GMP phosphodiesterase activity (1)
